Organism: Homo sapiens
Source: Harmonizome dataset GeneRIF Biological Term Annotations
Set type: biological term
Association: gene-biological term associations from literature-supported statements describing functions of genes
Measurement: association by literature curation

Genes (3):
MARCHF7, USP9X, USP7

Set: march7
membrane-associated ring finger (C3HC4) 7, E3 ubiquitin protein ligase. MARCH7 is a member of the MARCH family of membrane-bound E3 ubiquitin ligases (EC 6.3.2.19). MARCH proteins add ubiquitin (see MIM 191339) to target lysines in substrate proteins, thereby signaling their vesicular transport between membrane compartments (Bartee et al., 2004 [PubMed 14722266]).[supplied by OMIM, Mar 2010] (NCBI Entrez Gene Database, 64844)
